Cell type: Glial cells, Salivary gland
Species: Mus musculus
Database: singleCellBase
Papers: Generation of a Single-Cell RNAseq Atlas of Murine Salivary Gland Development
Tissue: Salivary gland

Markers, PMID 33305192 (1):
Ncam1
